TRP2 (Saccharomyces cerevisiae): relations recorded in curated interaction databases

TRP2 interacts with CCR4 (BioGRID) [PMID 29158339]; DNM1 (IntAct) [PMID 16429126]; GCN1 (IntAct) [PMID 16429126]; NAB2 (BioGRID) [PMID 19840948]; RPN1 (IntAct/BioGRID) [PMID 16429126, 18757749]; SSA1 (IntAct) [PMID 23217712]; SSA2 (IntAct) [PMID 16429126]; TRP3 (IntAct/BioGRID) [PMID 11805826, 16429126, 16554755, 18719252].
TRP2 is in a complex with TRP3 (IntAct) [PMID 14681455].